Defects in biotin (Btn) metabolism
Homo sapiens, Harmonizome dataset Reactome Pathways 2014

Link: http://www.reactome.org/PathwayBrowser/#/R-HSA-3323169
Set type: pathway

Genes (87):
SLC19A2, MCCC2, MMAA, CUBN, TPK1, PDXK, PCCB, SLC23A2, MCCC1, MOCOS, PPCS, PCCA, MTHFD1, NADSYN1, MMACHC, PANK1, ACACA, MOCS2, AASDHPPT, COASY, CTRB1, PTGIS, CTRB2, NMNAT1, NAPRT,
CD320, NAMPT, CYP8B1, NFS1, FASN, LMBRD1, PNPO, MMUT, MTHFR, SLC19A3, CBLIF, SLC5A6, PPCDC, SLC46A1, MMAB, GSTO1, SLC2A3, SLC23A1, TCN2, PC, FPGS, PDZD11, PANK2, ENPP1, MOCS1,
THTPA, PRSS1, MTRR, NADK, AMN, BTD, PANK4, SLC25A32, ACACB, MTR, CYB5A, GSTO2, MOCS3, SLC19A1, GPHN, PTGS2, PANK3, QPRT, CYB5R3, SLC2A1, PRSS3, TCN1, ABCC1, RFK, SLC52A3,
DHFR, SHMT1, NMNAT2, DHFR2, FLAD1, AOX1, MMADHC, SLC25A16, ABCD4, ACP5, NMNAT3, HLCS
